Structure: lateral crista primordium
Species: Danio rerio
Database: Alliance of Genome Resources curated wild-type expression
Description: Is an otic epithelium that will mature into the lateral crista.
Identifier: ZFA:0000225
Synonyms: lateral crista primordia
Parent terms: is a anatomical entity; is a otic epithelium; part of lateral semicircular canal
Aspect: zebrafish anatomy

Genes expressed here (14):
- ap1b1 (adaptor related protein complex 1 subunit beta 1): (Hatching:Long-pec, RNA in situ) PMID:23593334
- atf5a (activating transcription factor 5a): (Hatching:Long-pec, RNA in situ) PMID:32663618
- atf5b (activating transcription factor 5b): (Hatching:Long-pec, RNA in situ) PMID:32663618
- atp1a1a.4 (ATPase Na+/K+ transporting subunit alpha 1a, tandem duplicate 4): (Hatching:Long-pec, RNA in situ) PMID:18430553
- atp1b2b (ATPase Na+/K+ transporting subunit beta 2b): (Larval:Protruding-mouth, RNA in situ) PMID:18799547
- bmp4 (bone morphogenetic protein 4): (Hatching:Long-pec, RNA in situ) PMID:24768923; (Hatching:Long-pec, RNA in situ) PMID:10985854
- dre-mir-182 (microRNA 182): (Hatching:Long-pec, RNA in situ) PMID:20203184
- dre-mir-183 (microRNA 183): (Hatching:Long-pec, RNA in situ) PMID:19416898
- eya4 (EYA transcriptional coactivator and phosphatase 4): (Larval:Protruding-mouth, RNA in situ) PMID:18799547
- gfi1aa (growth factor independent 1A transcription repressor a): (Hatching:Long-pec, RNA in situ) PMID:32814237
- gfi1ab (growth factor independent 1A transcription repressor b): (Hatching:Long-pec, RNA in situ) PMID:32814237
- kcng4b (potassium voltage-gated channel modifier subfamily G member 4b): (Hatching:Long-pec, RNA in situ) PMID:38492873
- msx3 (muscle segment homeobox 3): (Larval:Protruding-mouth, RNA in situ) PMID:17013878; (Larval:Protruding-mouth, RNA in situ) PMID:16510503; 4 more
- otog (otogelin): (Hatching:Long-pec, RNA in situ) PMID:25758224
